Organism: Homo sapiens
Source: Probes & Drugs

Targets (9):
- FBXO3 (F-box protein 3): biochemical pActivity 4.75
- OPRM1 (opioid receptor mu 1): biochemical pActivity 4.59
- PTGS1 (prostaglandin-endoperoxide synthase 1): biochemical pActivity 6.41
- ADORA3 (adenosine A3 receptor): biochemical pActivity 6.71
- MAPT (microtubule associated protein tau): biochemical pActivity 4.42
- FFP: biochemical pActivity 4.05
- ALDH1A1 (aldehyde dehydrogenase 1 family member A1): biochemical pActivity 4.65
- KCNH2 (potassium voltage-gated channel subfamily H member 2): biochemical pActivity 6.36
- MAOA (monoamine oxidase A): biochemical pActivity 4.58

Compound: DIHYDRALAZINE
